# StemCell_Kocer08_236genes

Organism: Homo sapiens
Source: GeneSigDB
Tissue: Stem Cell
Study organism: Human
Platform: affy_U133A
Source paper: PMID 18667080, TableS81

Table S8. List of the genes that are differentially expressed in à6+/MHCI+ cells and à6+/MHCIcells and are consistently upregulated or downregulated ò 2 fold in both arrays \-\"sign indicates that the gene is upregulated in à6+/MHCI- cells. The numbers that show the difference in the level of gene expression are in log2 scale."

Genes (217):
LGR5 CSNK1A1 KDM4C ZEB2 SNW1 CTSB ARHGEF40 ART3 ZBTB20 ZWILCH SHANK2 CENPA CDH10 HSPA14 RP4-788L13.1 ADGRG2 NFIB FYN PSMA1 AMIGO2 FOXC1 DDX39B CENPN TTC3 CFAP298
AC124303.3 GAS2 NFATC1 MARCKSL1 TMEM14B CKS1B MLANA ENPP2 FZD7 SLC24A2 CCNB1 ELF5 COL14A1 CSE1L VAMP8 TRO VCAN MLLT11 SRP72 FBXW7 MCAM MTF2 MAGI1 NCAPG USO1
PSMB8 RRM2 CCT2 KIAA1549L CDO1 RIPOR1 IPO7 FRZB NASP RPS20 NUDT1 UBXN4 LMCD1 M6PR IGFBP7 MLPH GNRHR TGFBI DPYSL2 DLGAP4 PTTG1 ADGRL2 PLPP1 RUNX3 LHX2
PSMC2 FOXF2 MRPS15 MAP1B BTN3A2 ENPP1 UQCRC2 CELF2 CTB-36O1.6 PAICS HIKESHI NME1-NME2 PPP2R5C SYNJ1 CPE PRPF40A RASGRP1 GULP1 HSDL2 DDX3Y ASPN ACSBG1 RPL37A HMMR ALDH1A2
SPRR1B GLDC HBA1 TTK HEPH FAXDC2 SYN2 PDZRN3 HSD11B1 GRB10 ITGA10 ZNF710 PDGFD HLA-B PRPF19 NEFL PLPP3 CD200 SULF1 BARD1 NDC80 DZANK1 HDAC9 VWA8 TMEM47
RIN3 OLFM4 MCM4 COL4A1 CYP1B1 CD24P4 HSPD1 DKK1 SYDE1 ZNF280A HSPA9 FGF9 COL9A2 RP4-775C13.1 CEP55 RP11-35N6.1 CRYM SERPINE2 CAMK2N1 AKAP12 PLXNC1 MNMIP1 PDGFB SERPINB7 BTN3A3
SH3BP5 METAP2 CASQ1 FXYD6 EPS15L1 TYRP1 CDH11 HSP90AA1 NUP37 VAMP1 GSTM5 DCT SOBP DLGAP5 KLHL24 CDK1 PCSK2 CDC123 SLC6A14 ARHGEF2 STAT2 SRGN MALT1 PXDN FLG
FST WFS1 PBK TIMM8A NOVA1 EDNRA WIF1 TCEAL2 CDK7 OR1D2 TOP2A TRPS1 BRS3 COL1A2 OPHN1 TOX GPM6B ATP8A1 RUNX1 SRSF7 STON1 ZCCHC24 CYP11B1 PSMD1 RRAGD
PDE3B ECT2 SLC6A13 EDNRB ASPM WIPI1 RPL39L ADIPOQ THBS1 KRR1 CADPS2 NUDT6 CD47 CDKN1C PRDX2 MAL ZBTB35
